# congenital contractural arachnodactyly

Organism: Homo sapiens
Source: Alliance of Genome Resources disease annotations
Evidence codes: IAGP association of genotype and phenotype

A distal arthrogryposis characterized by contractures, arachnodactyly, scoliosis, and crumpled ears that has material basis in heterozygous mutation in the FBN2 gene on chromosome 5q23.3.

Associated genes (1):
- FBN2 (fibrillin 2): implicated, IAGP PMID:11754102; IAGP

Identifier: DOID:0111595
Synonyms: Beals-Hecht syndrome; Beals syndrome; CCA; contractural arachnodactyly, Beals type; DA9; distal arthrogryposis type 9
Parent terms: is a distal arthrogryposis; is a autosomal dominant disease; is a physical disorder; is a Arachnodactyly; is a Contracture
